Organism: Homo sapiens
Source: DisGeNET, all sources
Class: Disease or Syndrome

Score 0.3 or more (5):
- KIF23 (kinesin family member 23)
- SEC23B (SEC23 homolog B, COPII component)
- KLF1 (KLF transcription factor 1)
- CDIN1 (CDAN1 interacting nuclease 1)
- CDAN1 (codanin 1)

Score below 0.1, mostly text-mined (1):
- KIF23 (kinesin family member 23)

Disease: Congenital dyserythropoietic anemia, type III
UMLS: C0271934
